Organism: Homo sapiens
Source: miEAA, GO Annotations indirect mature

microRNAs (27):
hsa-miR-452-5p hsa-miR-181a-5p hsa-miR-769-5p hsa-miR-892c-3p hsa-miR-5582-3p hsa-miR-483-3p hsa-miR-181b-5p hsa-miR-4676-3p hsa-miR-548ar-3p hsa-miR-548az-3p hsa-miR-181c-5p hsa-miR-6740-5p hsa-miR-4448 hsa-miR-548a-3p hsa-miR-205-5p hsa-miR-548f-3p hsa-miR-122b-5p hsa-miR-1324 hsa-miR-8485 hsa-miR-548e-3p hsa-miR-181d-5p hsa-miR-429 hsa-miR-5003-5p hsa-miR-200b-3p hsa-miR-93-5p
hsa-miR-200c-3p hsa-miR-549a-3p

microRNA set: glycerol biosynthetic process (GO:0006114)
